Gene list: Vascular Diseases
Species: Homo sapiens
Database: Enrichr library PhenGenI Association 2021
Set type: genes mapped to variants associated with a trait
Resource: https://www.ncbi.nlm.nih.gov/gap/phegeni

Genes (82):
ABCA4, ABHD17AP6, ABI3BP, ACTBP8, ADAM19, ANXA10, ATP10A, BIN1, BMAL1, CACNA2D3, CDCA4P1, CLIC4P1, CNTNAP5, CRTAP, CSNK1A1L, DEFB110, DEFB112, DYSF, EIF4E3, FIGN, GKN1, GNAO1, GRIN2A, GYPC, IGBP1P5,
IPO8, KCNJ3, LINC00161, LINC00290, LINC00314, LOC100506457, LOC101927369, LOC102724047, LOC90768, MDFIC, MIR1284, MIR4275, MRPL35, MTHFD1L, NXPH1, OFCC1, OLFML1, OSBPL7, PAFAH1B1, PHB1P14, PHB1P4, PHGDH, PLD1, PRKAG2, PRPS1P1,
PSME2P1, PTPN13, RAB7B, RAD23B, RASSF10, RGS5, RNA5SP234, RNA5SP356, RNGTT, RPL10P11, RPL34P25, RPS12P24, RPS20P10, SCDP1, SLC10A6, SLC22A24, SLC22A8, SLC26A9, SLC5A7, SULT1C3, SUMO2P2, SUSD5, SYNJ2, SYT9, TACC2,
TCP1P3, TFAP2D, TRH-GTG1-9, TULP4, WWOX, YTHDF1P1, ZNF385D
